microRNA set: regulation of norepinephrine secretion (GO:0014061)
Species: Mus musculus
Database: miEAA, GO Annotations indirect mature

microRNAs (19):
mmu-miR-1192, mmu-miR-128-3p, mmu-miR-130a-3p, mmu-miR-130b-3p, mmu-miR-148a-3p, mmu-miR-148b-3p, mmu-miR-152-3p, mmu-miR-19a-3p, mmu-miR-19b-3p, mmu-miR-301a-3p, mmu-miR-301b-3p, mmu-miR-329-3p, mmu-miR-362-3p, mmu-miR-466f-3p, mmu-miR-466q, mmu-miR-467f, mmu-miR-495-3p, mmu-miR-669c-3p, mmu-miR-672-3p
